Organism: Homo sapiens
Source: miEAA, miRWalk GO mature

microRNAs (24):
- hsa-miR-34a-5p
- hsa-miR-10b-5p
- hsa-miR-129-5p
- hsa-miR-26a-5p
- hsa-miR-16-5p
- hsa-miR-92a-3p
- hsa-miR-335-5p
- hsa-miR-186-5p
- hsa-miR-34b-3p
- hsa-miR-23b-3p
- hsa-miR-326
- hsa-miR-940
- hsa-miR-155-5p
- hsa-miR-628-3p
- hsa-miR-181a-5p
- hsa-miR-449a
- hsa-miR-144-3p
- hsa-miR-27b-3p
- hsa-miR-221-3p
- hsa-miR-34c-5p
- hsa-miR-7-5p
- hsa-miR-24-3p
- hsa-miR-30a-5p
- hsa-miR-21-5p

microRNA set: GO0003344 pericardium morphogenesis
